# TG(22:2(13Z,16Z)/20:0/18:3(9Z,12Z,15Z))

Organism: Homo sapiens
Source: Harmonizome dataset HMDB Metabolites of Enzymes
Set type: metabolite
Association: protein-metabolite associations by manual literature curation
Measurement: association by literature curation

Genes (34):
- MOGAT2 (monoacylglycerol O-acyltransferase 2)
- MOGAT1 (monoacylglycerol O-acyltransferase 1)
- APOA5 (apolipoprotein A5)
- CPT2 (carnitine palmitoyltransferase 2)
- P4HB (prolyl 4-hydroxylase subunit beta)
- MTTP (microsomal triglyceride transfer protein)
- APOE (apolipoprotein E)
- PNPLA4 (patatin like domain 4, phospholipase and triacylglycerol lipase)
- PNLIPRP1 (pancreatic lipase related protein 1)
- CES1 (carboxylesterase 1)
- PNLIPRP2 (pancreatic lipase related protein 2 (gene/pseudogene))
- PNPLA3 (patatin like domain 3, 1-acylglycerol-3-phosphate O-acyltransferase)
- LIPA (lipase A, lysosomal acid type)
- CPT1A (carnitine palmitoyltransferase 1A)
- LIPF (lipase F, gastric type)
- APOC3 (apolipoprotein C3)
- LIPE (lipase E, hormone sensitive type)
- PNLIP (pancreatic lipase)
- PLB1 (phospholipase B1)
- MGLL (monoglyceride lipase)
- LIPG (lipase G, endothelial type)
- SLC27A1 (solute carrier family 27 member 1)
- APOB (apolipoprotein B)
- LIPC (lipase C, hepatic type)
- MOGAT3 (monoacylglycerol O-acyltransferase 3)
- CEL (carboxyl ester lipase)
- LPL (lipoprotein lipase)
- APOA1 (apolipoprotein A1)
- APOA4 (apolipoprotein A4)
- DGAT1 (diacylglycerol O-acyltransferase 1)
- CETP (cholesteryl ester transfer protein)
- CD36 (CD36 molecule (CD36 blood group))
- CPT1B (carnitine palmitoyltransferase 1B)
- DGAT2 (diacylglycerol O-acyltransferase 2)

Link: http://www.hmdb.ca/metabolites/HMDB54384
